Organism: Mus musculus
Source: MSigDB 2026.2.Mm, Mammalian Phenotype Ontology

Members (8):
Gast, Hrh2, Kcnq1, Nkx6-3, Slc26a9, Slc9a4, Sytl2, Wipf1

Set: MP_ABNORMAL_GASTRIC_SURFACE_MUCOUS_CELL_MORPHOLOGY
any structural anomaly of the mucus secreting epithelial cells that line the luminal surface of the stomach and the gastric pits which secrete mucus and HCO3- to protect the gastric surface from the acidic environment of the stomach
Exact source: MP:0004137
